Organism: Homo sapiens
Source: GenCC gene-disease validity submissions

Genes (1):
- UBA2 (ubiquitin like modifier activating enzyme 2): definitive (autosomal dominant, ClinGen) PMID:28110515 PMID:31332306; strong (autosomal dominant, Labcorp Genetics (formerly Invitae)) PMID:25883683 PMID:28110515; strong (autosomal dominant, G2P) PMID:28110515 PMID:31332306; strong (autosomal dominant, PanelApp Australia) PMID:31332306 PMID:31587267

Disease: ACCES syndrome
Identifier: MONDO:0859262
